Gene set: regulation of DNA binding (GO:0051101)
Species: Caenorhabditis elegans
Database: WormEnrichr library GO Biological Process AutoRIF
Set type: genes linked to the term through PubMed papers that mention both

Genes (88):
- acn-1 (Inactive angiotensin-converting enzyme-related protein)
- alkb-8 (Fe2OG dioxygenase domain-containing protein)
- apl-1 (Amyloid-beta-like protein)
- atf-7 (Transcription factor atf-7)
- atg-13 (Autophagy-related protein 13 homolog)
- atg-16.2 (Autophagic-related protein 16.2)
- bec-1 (Beclin homolog)
- bli-1 (Cuticle collagen bli-1)
- brap-2 (BRCA1-associated protein homolog 2)
- brc-1 (Breast cancer type 1 susceptibility protein homolog;RING-type E3 ubiquitin transferase BRCA1)
- C30H6.8 (protein-disulfide reductase)
- ced-10 (Ras-related protein ced-10)
- ced-3 (Cell death protein 3 subunit p17)
- ced-4 (Cell death protein 4)
- ced-9 (Apoptosis regulator ced-9)
- cep-1 (Transcription factor cep-1)
- chdp-1 (Calponin homology domain-containing protein)
- col-138 (Nematode cuticle collagen N-terminal domain-containing protein)
- col-38 (Cuticle collagen 38)
- col-49 (Cuticle collagen 49)
- col-63 (Nematode cuticle collagen N-terminal domain-containing protein)
- daf-12 (Nuclear hormone receptor HR3;Nuclear hormone receptor family member daf-12)
- daf-15 (Raptor N-terminal CASPase-like domain-containing protein)
- daf-16 (Forkhead box protein O)
- daf-2 (Insulin-like receptor subunit beta;Protein kinase domain-containing protein;receptor protein-tyrosine kinase)
- dnj-24 (J domain-containing protein)
- dpy-27 (Chromosome condensation protein dpy-27)
- dpy-28 (Condensin complex subunit 1)
- egl-1 (Programmed cell death activator egl-1)
- egl-44 (TEA domain-containing protein;Transcription enhancer factor-like protein egl-44)
- egl-46 (Transcription factor egl-46)
- elt-1 (GATA-type domain-containing protein;Transcription factor elt-1)
- elt-2 (Transcription factor elt-2)
- elt-3 (Transcription factor elt-3)
- elt-4 (putative transcription factor elt-4)
- elt-7 (Transcription factor elt-7)
- emb-4 (AAA_12 domain-containing protein;DNA2/NAM7 helicase-like C-terminal domain-containing protein;Intron-binding protein aquarius)
- end-1 (GATA-type domain-containing protein)
- end-3 (GATA-type domain-containing protein)
- eor-1 (C2H2-type domain-containing protein;Zinc finger protein)
- fkh-9 (Forkhead transcription factor fkh-9)
- gcn-2 (Eukaryotic translation initiation factor 2-alpha kinase gcn-2)
- gcs-1 (Glutamate--cysteine ligase)
- gsk-3 (Glycogen synthase kinase-3)
- hbl-1 (C2H2-type domain-containing protein;Hunchback-like protein)
- hpo-30 (Clc-like protein)
- hrde-1 (Argonaute protein hrde-1)
- hsf-1 (Heat shock transcription factor hsf-1)
- hsp-12.2 (Heat shock protein Hsp-12.2)
- hsp-90 (Heat shock protein 90)
- htp-3 (HORMA domain-containing protein)
- impt-1 (Protein IMPACT homolog)
- kri-1 (FERM domain-containing protein)
- lgg-1 (Protein lgg-1)
- lin-12 (lin-12/Notch intracellular domain)
- lin-22 (Helix-loop-helix protein lin-22)
- lin-28 (Protein lin-28)
- lin-29 (C2H2-type domain-containing protein;Zinc finger transcription factor lin-29)
- lin-41 (Protein lin-41)
- mab-10 (NAB transcription cofactor mab-10)
- mab-3 (Protein male abnormal 3)
- mec-3 (Mechanosensory protein 3)
- mev-1 (Succinate dehydrogenase cytochrome b560 subunit, mitochondrial)
- mrp-1 (ABC-type glutathione-S-conjugate transporter)
- nhr-25 (Nuclear hormone receptor family member nhr-25)
- nhr-49 (NR LBD domain-containing protein;Nuclear hormone receptor family member nhr-49)
- nsy-1 (Mitogen-activated protein kinase kinase kinase nsy-1;mitogen-activated protein kinase kinase kinase)
- ogt-1 (UDP-N-acetylglucosamine--peptide N-acetylglucosaminyltransferase;protein O-GlcNAc transferase)
- pha-4 (Defective pharyngeal development protein 4)
- pmk-1 (Mitogen-activated protein kinase pmk-1)
- prmt-1 (Protein arginine N-methyltransferase 1)
- rol-6 (Cuticle collagen rol-6)
- rpn-10 (26S proteasome non-ATPase regulatory subunit 4)
- sek-1 (Dual specificity mitogen-activated protein kinase kinase sek-1)
- sem-2 (Transcription factor sem-2)
- sem-4 (Spalt-like protein sem-4)
- sfa-1 (Branchpoint-bridging protein)
- sir-2.1 (NAD-dependent protein deacetylase sir-2.1)
- skn-1 (BZIP domain-containing protein;Protein skinhead-1)
- smc-4 (Structural maintenance of chromosomes protein 4)
- smo-1 (Small ubiquitin-related modifier)
- sup-26 (RRM domain-containing protein)
- trx-3 (protein-disulfide reductase)
- vit-2 (Vitellogenin-2)
- wago-4 (Argonaute protein wago-4)
- wapl-1 (WAPL domain-containing protein;Wings apart-like protein homolog 1)
- wdr-23 (DDB1- and CUL4-associated factor 11 homolog)
- xbp-1 (X-box-binding protein 1)
